# GO0030917 midbrain hindbrain boundary development

Organism: Homo sapiens
Source: miEAA, miRWalk GO mature

microRNAs (18):
hsa-miR-103a-3p, hsa-miR-128-3p, hsa-miR-1301-3p, hsa-miR-132-3p, hsa-miR-148b-3p, hsa-miR-15a-5p, hsa-miR-16-5p, hsa-miR-181a-5p, hsa-miR-192-5p, hsa-miR-215-5p, hsa-miR-221-3p, hsa-miR-26a-5p, hsa-miR-335-5p, hsa-miR-628-3p, hsa-miR-7-5p, hsa-miR-92a-3p, hsa-miR-940, hsa-miR-98-5p
